Organism: Homo sapiens
Source: Harmonizome dataset Sanger Dependency Map Cancer Cell Line Proteomics
Set type: cell line
Association: gene-cell line associations by differential expression of genes across cell lines
Measurement: protein expression by mass spectrometry

Higher abundance (100):
AHSG, AIDA, ALDH18A1, ALPG, ASCL3, ATXN7L3B, BCKDK, BNIP3, BNIP3L, BTN2A1, C9orf78, CALR, CDKAL1, CLIC4, CNN1, COL6A1, COL6A2, COLGALT1, COQ6, CRTAP, CSRP2, ECI2, ERCC6L, FAR1, FBXO22,
FHL1, FLOT1, FMNL2, FYTTD1, GBE1, GNB1, GNB3, GOLGA4, HABP4, HMGN4, HSPA2, IFT22, ITGA5, KIFC1, LAMB2, LMAN1, LOC105373020, LOX, LRRC7, MBLAC2, METTL14, MIER1, MIS18A, MMS19, NAGLU,
NUCB2, NUP153, P3H1, P3H2, P4HA1, P4HA2, PGRMC1, PICALM, PLOD1, PLOD2, POFUT2, PPCDC, PPP1CB, PPP1R13L, PPP1R18, PRKCSH, PRR14, RAB11FIP5, RAB23, RANBP9, RAPH1, RNF220, RP2, RPP30, SH3GLB1,
SLMAP, SNTB2, SPICE1, SRCAP, SRPRB, SSR1, SSR4, STX4, TGFB1I1, TIPE3, TMEM230, TMEM263, TPMT, TTTY16, TUB, TXNDC15, TXNDC5, USE1, USP28, VKORC1, WRNIP1, YIPF5, ZBTB18, ZNF292, ZRANB2

Lower abundance (97):
- COA6 (cytochrome c oxidase assembly factor 6)
- OSBPL10 (oxysterol binding protein like 10)
- CAB39L (calcium binding protein 39 like)
- GRPEL1 (GrpE like 1, mitochondrial)
- PWP2 (PWP2 small subunit processome component)
- CSTF2T (cleavage stimulation factor subunit 2 tau variant)
- TACC2 (transforming acidic coiled-coil containing protein 2)
- HNF1A (HNF1 homeobox A)
- ICAM3 (intercellular adhesion molecule 3)
- LYPLA1 (lysophospholipase 1)
- BIRC5 (baculoviral IAP repeat containing 5)
- GCAT (glycine C-acetyltransferase)
- DPP10 (dipeptidyl peptidase like 10)
- TRIM22 (tripartite motif containing 22)
- ATXN3 (ataxin 3)
- NELFB (negative elongation factor complex member B)
- COIL (coilin)
- GTSF1 (gametocyte specific factor 1)
- MRPS11 (mitochondrial ribosomal protein S11)
- NDUFAB1 (NADH:ubiquinone oxidoreductase subunit AB1)
- TOR2A (torsin family 2 member A)
- PAPOLA (poly(A) polymerase alpha)
- NOP14 (NOP14 nucleolar protein)
- SYNGR2 (synaptogyrin 2)
- DIP2B (DIP2 acetate--CoA ligase B (putative))
- MRPL12 (mitochondrial ribosomal protein L12)
- PLEKHG4B (pleckstrin homology and RhoGEF domain containing G4B)
- AFG2B (AAA ATPase AFG2B)
- BOLA3 (bolA family member 3)
- SDAD1 (SDA1 domain containing 1)
- COL19A1 (collagen type XIX alpha 1 chain)
- RRAGA (Ras related GTP binding A)
- WDR33 (WD repeat domain 33)
- GALK2 (galactokinase 2)
- PPM1H (protein phosphatase, Mg2+/Mn2+ dependent 1H)
- EMC3 (ER membrane protein complex subunit 3)
- CDC123 (cell division cycle 123)
- HOXC10 (homeobox C10)
- HIF1AN (hypoxia inducible factor 1 subunit alpha inhibitor)
- BIRC6 (baculoviral IAP repeat containing 6)
- LLGL1 (LLGL scribble cell polarity complex component 1)
- NUBPL (NUBP iron-sulfur cluster assembly factor, mitochondrial)
- NR1I3 (nuclear receptor subfamily 1 group I member 3)
- KDM1B (lysine demethylase 1B)
- SMIM8 (small integral membrane protein 8)
- SP1 (Sp1 transcription factor)
- PPM1E (protein phosphatase, Mg2+/Mn2+ dependent 1E)
- FIP1L1 (factor interacting with PAPOLA and CPSF1)
- MRGBP (MRG domain binding protein)
- EPB41 (erythrocyte membrane protein band 4.1)
- MON2 (MON2 regulator of endosome-to-Golgi trafficking)
- NELFA (negative elongation factor complex member A)
- PPP3CC (protein phosphatase 3 catalytic subunit gamma)
- ELAC2 (elaC ribonuclease Z 2)
- KRT85 (keratin 85)
- LRPPRC (leucine rich pentatricopeptide repeat containing)
- LOC105373961
- CHURC1 (churchill domain containing 1)
- GTF3C5 (general transcription factor IIIC subunit 5)
- ARFGEF3 (ARFGEF family member 3)
- OGFOD3 (2-oxoglutarate and iron dependent oxygenase domain containing 3)
- RBM33 (RNA binding motif protein 33)
- SOX6 (SRY-box transcription factor 6)
- RBMS2 (RNA binding motif single stranded interacting protein 2)
- SCARF2 (scavenger receptor class F member 2)
- SLIRP (SRA stem-loop interacting RNA binding protein)
- MPHOSPH10 (M-phase phosphoprotein 10)
- CDS1 (CDP-diacylglycerol synthase 1)
- EIF2B1 (eukaryotic translation initiation factor 2B subunit alpha)
- USP16 (ubiquitin specific peptidase 16)
- ZNF229 (zinc finger protein 229)
- LYAR (Ly1 antibody reactive)
- HIRIP3 (HIRA interacting protein 3)
- ARAP1 (ArfGAP with RhoGAP domain, ankyrin repeat and PH domain 1)
- DNAJC5 (DnaJ heat shock protein family (Hsp40) member C5)
- GALT (galactose-1-phosphate uridylyltransferase)
- CIP2A (cellular inhibitor of PP2A)
- PTDSS2 (phosphatidylserine synthase 2)
- NISCH (nischarin)
- QNG1 (Q-nucleotide N-glycosylase 1)
- ATAD5 (ATPase family AAA domain containing 5)
- ELP3 (elongator acetyltransferase complex subunit 3)
- RAB12 (RAB12, member RAS oncogene family)
- APOB (apolipoprotein B)
- COQ7 (coenzyme Q7, hydroxylase)
- ITGB4 (integrin subunit beta 4)
- ERVK-5 (endogenous retrovirus group K member 5)
- STK36 (serine/threonine kinase 36)
- TP53I3 (tumor protein p53 inducible protein 3)
- CPSF1 (cleavage and polyadenylation specific factor 1)
- MRPL3 (mitochondrial ribosomal protein L3)
- DDX51 (DEAD-box helicase 51)
- PPP6R2 (protein phosphatase 6 regulatory subunit 2)
- GTPBP6 (GTP binding protein 6)
- LAMTOR2 (late endosomal/lysosomal adaptor, MAPK and MTOR activator 2)
- KIFBP (kinesin family binding protein)
- TOMM5 (translocase of outer mitochondrial membrane 5)

Gene set: no-10
Link: https://cellmodelpassports.sanger.ac.uk/passports/SIDM00574
